Organism: Homo sapiens
Source: miEAA, GO Annotations indirect mature

microRNAs (730):
hsa-let-7b-5p, hsa-let-7c-5p, hsa-miR-1-3p, hsa-miR-100-5p, hsa-miR-101-3p, hsa-miR-103a-3p, hsa-miR-105-5p, hsa-miR-106a-5p, hsa-miR-106b-5p, hsa-miR-10a-5p, hsa-miR-10b-5p, hsa-miR-1206, hsa-miR-122-5p, hsa-miR-1224-3p, hsa-miR-1224-5p, hsa-miR-1226-3p, hsa-miR-1226-5p, hsa-miR-1227-3p, hsa-miR-1228-3p, hsa-miR-1229-3p, hsa-miR-122b-3p, hsa-miR-122b-5p, hsa-miR-1233-5p, hsa-miR-1236-5p, hsa-miR-1237-5p,
hsa-miR-124-3p, hsa-miR-124-5p, hsa-miR-1249-3p, hsa-miR-1249-5p, hsa-miR-1250-3p, hsa-miR-1252-3p, hsa-miR-1255b-2-3p, hsa-miR-125a-3p, hsa-miR-125a-5p, hsa-miR-125b-2-3p, hsa-miR-125b-5p, hsa-miR-1265, hsa-miR-1273h-3p, hsa-miR-1277-5p, hsa-miR-128-3p, hsa-miR-1285-5p, hsa-miR-1286, hsa-miR-1287-5p, hsa-miR-1289, hsa-miR-129-5p, hsa-miR-1292-3p, hsa-miR-1298-3p, hsa-miR-1299, hsa-miR-1301-3p, hsa-miR-1303,
hsa-miR-1304-5p, hsa-miR-1307-3p, hsa-miR-130a-3p, hsa-miR-130b-3p, hsa-miR-132-5p, hsa-miR-1321, hsa-miR-1324, hsa-miR-1343-5p, hsa-miR-139-3p, hsa-miR-140-3p, hsa-miR-141-3p, hsa-miR-142-3p, hsa-miR-142-5p, hsa-miR-143-3p, hsa-miR-144-3p, hsa-miR-1468-3p, hsa-miR-146a-3p, hsa-miR-146b-3p, hsa-miR-1470, hsa-miR-148a-3p, hsa-miR-148a-5p, hsa-miR-148b-3p, hsa-miR-149-3p, hsa-miR-151a-5p, hsa-miR-152-3p,
hsa-miR-153-5p, hsa-miR-155-5p, hsa-miR-15a-5p, hsa-miR-15b-5p, hsa-miR-16-2-3p, hsa-miR-16-5p, hsa-miR-17-5p, hsa-miR-181b-5p, hsa-miR-181c-3p, hsa-miR-183-3p, hsa-miR-185-5p, hsa-miR-186-5p, hsa-miR-188-5p, hsa-miR-18a-5p, hsa-miR-1908-5p, hsa-miR-1909-5p, hsa-miR-190a-3p, hsa-miR-191-5p, hsa-miR-1913, hsa-miR-1915-3p, hsa-miR-192-5p, hsa-miR-193a-3p, hsa-miR-193a-5p, hsa-miR-193b-3p, hsa-miR-195-3p,
hsa-miR-195-5p, hsa-miR-196a-5p, hsa-miR-196b-5p, hsa-miR-197-3p, hsa-miR-198, hsa-miR-199a-3p, hsa-miR-19a-3p, hsa-miR-19b-3p, hsa-miR-200a-3p, hsa-miR-200b-3p, hsa-miR-203a-3p, hsa-miR-204-3p, hsa-miR-204-5p, hsa-miR-205-3p, hsa-miR-206, hsa-miR-20a-5p, hsa-miR-20b-5p, hsa-miR-21-3p, hsa-miR-21-5p, hsa-miR-211-3p, hsa-miR-211-5p, hsa-miR-2115-3p, hsa-miR-2116-3p, hsa-miR-214-3p, hsa-miR-215-5p,
hsa-miR-216b-3p, hsa-miR-217-5p, hsa-miR-218-1-3p, hsa-miR-218-5p, hsa-miR-221-3p, hsa-miR-222-3p, hsa-miR-224-5p, hsa-miR-2276-5p, hsa-miR-2355-3p, hsa-miR-24-3p, hsa-miR-25-3p, hsa-miR-25-5p, hsa-miR-2681-5p, hsa-miR-26a-5p, hsa-miR-26b-5p, hsa-miR-27a-3p, hsa-miR-27b-3p, hsa-miR-27b-5p, hsa-miR-297, hsa-miR-298, hsa-miR-299-3p, hsa-miR-29a-3p, hsa-miR-29b-1-5p, hsa-miR-301a-3p, hsa-miR-301a-5p,
hsa-miR-301b-3p, hsa-miR-301b-5p, hsa-miR-302a-3p, hsa-miR-302b-3p, hsa-miR-302c-3p, hsa-miR-302d-3p, hsa-miR-302e, hsa-miR-302f, hsa-miR-3064-3p, hsa-miR-30a-3p, hsa-miR-30a-5p, hsa-miR-30b-5p, hsa-miR-30c-5p, hsa-miR-30d-3p, hsa-miR-30d-5p, hsa-miR-30e-3p, hsa-miR-30e-5p, hsa-miR-3116, hsa-miR-3117-5p, hsa-miR-3120-3p, hsa-miR-3124-5p, hsa-miR-3125, hsa-miR-3126-5p, hsa-miR-3134, hsa-miR-3135b,
hsa-miR-3136-3p, hsa-miR-3140-3p, hsa-miR-3145-3p, hsa-miR-3147, hsa-miR-3150a-3p, hsa-miR-3152-3p, hsa-miR-3153, hsa-miR-3155a, hsa-miR-3155b, hsa-miR-3158-3p, hsa-miR-3173-3p, hsa-miR-3173-5p, hsa-miR-3175, hsa-miR-3178, hsa-miR-3180, hsa-miR-3180-3p, hsa-miR-3180-5p, hsa-miR-3182, hsa-miR-3183, hsa-miR-3185, hsa-miR-3187-3p, hsa-miR-3188, hsa-miR-3190-5p, hsa-miR-3191-3p, hsa-miR-3192-5p,
hsa-miR-3194-5p, hsa-miR-3196, hsa-miR-3198, hsa-miR-32-5p, hsa-miR-3201, hsa-miR-320a-3p, hsa-miR-320b, hsa-miR-320c, hsa-miR-323b-5p, hsa-miR-324-3p, hsa-miR-328-3p, hsa-miR-329-3p, hsa-miR-330-5p, hsa-miR-331-3p, hsa-miR-331-5p, hsa-miR-335-5p, hsa-miR-338-3p, hsa-miR-339-5p, hsa-miR-33a-3p, hsa-miR-33a-5p, hsa-miR-33b-3p, hsa-miR-33b-5p, hsa-miR-340-3p, hsa-miR-342-3p, hsa-miR-3529-3p,
hsa-miR-3605-5p, hsa-miR-361-5p, hsa-miR-3614-3p, hsa-miR-3616-5p, hsa-miR-362-3p, hsa-miR-3622a-3p, hsa-miR-3622b-3p, hsa-miR-3622b-5p, hsa-miR-363-3p, hsa-miR-3650, hsa-miR-3662, hsa-miR-3663-5p, hsa-miR-3666, hsa-miR-3667-3p, hsa-miR-3668, hsa-miR-367-3p, hsa-miR-3672, hsa-miR-3675-3p, hsa-miR-3678-3p, hsa-miR-369-3p, hsa-miR-3691-3p, hsa-miR-370-3p, hsa-miR-3713, hsa-miR-371a-3p, hsa-miR-372-3p,
hsa-miR-372-5p, hsa-miR-373-3p, hsa-miR-374a-5p, hsa-miR-374b-5p, hsa-miR-380-3p, hsa-miR-382-3p, hsa-miR-3907, hsa-miR-3909, hsa-miR-3912-5p, hsa-miR-3914, hsa-miR-3916, hsa-miR-3919, hsa-miR-3921, hsa-miR-3924, hsa-miR-3926, hsa-miR-3934-5p, hsa-miR-3940-3p, hsa-miR-3941, hsa-miR-3942-5p, hsa-miR-3973, hsa-miR-3977, hsa-miR-3978, hsa-miR-409-5p, hsa-miR-410-3p, hsa-miR-410-5p,
hsa-miR-424-5p, hsa-miR-425-5p, hsa-miR-4257, hsa-miR-4261, hsa-miR-4264, hsa-miR-4270, hsa-miR-4272, hsa-miR-4273, hsa-miR-4275, hsa-miR-4276, hsa-miR-4282, hsa-miR-4284, hsa-miR-4294, hsa-miR-4295, hsa-miR-4306, hsa-miR-4308, hsa-miR-4309, hsa-miR-4314, hsa-miR-4328, hsa-miR-4418, hsa-miR-4425, hsa-miR-4426, hsa-miR-4427, hsa-miR-4428, hsa-miR-4432,
hsa-miR-4433a-3p, hsa-miR-4433b-5p, hsa-miR-4435, hsa-miR-4436a, hsa-miR-4437, hsa-miR-4438, hsa-miR-4441, hsa-miR-4446-3p, hsa-miR-4446-5p, hsa-miR-4453, hsa-miR-4454, hsa-miR-4455, hsa-miR-4468, hsa-miR-4469, hsa-miR-4473, hsa-miR-448, hsa-miR-4484, hsa-miR-4485-5p, hsa-miR-4488, hsa-miR-4491, hsa-miR-4495, hsa-miR-4496, hsa-miR-4497, hsa-miR-4502, hsa-miR-450a-1-3p,
hsa-miR-450b-3p, hsa-miR-4510, hsa-miR-451a, hsa-miR-4524a-3p, hsa-miR-4524b-3p, hsa-miR-4529-5p, hsa-miR-4531, hsa-miR-4534, hsa-miR-4537, hsa-miR-4538, hsa-miR-454-3p, hsa-miR-455-3p, hsa-miR-455-5p, hsa-miR-4633-3p, hsa-miR-4635, hsa-miR-4638-5p, hsa-miR-4644, hsa-miR-4646-3p, hsa-miR-4646-5p, hsa-miR-4647, hsa-miR-4648, hsa-miR-4649-5p, hsa-miR-4653-5p, hsa-miR-4654, hsa-miR-4657,
hsa-miR-4661-3p, hsa-miR-4662a-5p, hsa-miR-4662b, hsa-miR-4667-3p, hsa-miR-4668-5p, hsa-miR-4671-3p, hsa-miR-4675, hsa-miR-4680-3p, hsa-miR-4680-5p, hsa-miR-4684-5p, hsa-miR-4685-5p, hsa-miR-4691-3p, hsa-miR-4694-5p, hsa-miR-4697-3p, hsa-miR-4697-5p, hsa-miR-4700-3p, hsa-miR-4703-5p, hsa-miR-4711-5p, hsa-miR-4712-3p, hsa-miR-4713-5p, hsa-miR-4716-3p, hsa-miR-4716-5p, hsa-miR-4719, hsa-miR-4720-3p, hsa-miR-4722-5p,
hsa-miR-4723-3p, hsa-miR-4726-3p, hsa-miR-4728-5p, hsa-miR-4733-3p, hsa-miR-4739, hsa-miR-4741, hsa-miR-4742-5p, hsa-miR-4747-5p, hsa-miR-4751, hsa-miR-4755-5p, hsa-miR-4756-3p, hsa-miR-4756-5p, hsa-miR-4763-5p, hsa-miR-4764-5p, hsa-miR-4765, hsa-miR-4767, hsa-miR-4768-3p, hsa-miR-4769-3p, hsa-miR-4769-5p, hsa-miR-4770, hsa-miR-4772-3p, hsa-miR-4775, hsa-miR-4778-3p, hsa-miR-4779, hsa-miR-4782-5p,
hsa-miR-4786-3p, hsa-miR-4786-5p, hsa-miR-4789-5p, hsa-miR-4794, hsa-miR-4795-5p, hsa-miR-4797-3p, hsa-miR-4804-3p, hsa-miR-484, hsa-miR-487a-5p, hsa-miR-487b-5p, hsa-miR-493-3p, hsa-miR-494-3p, hsa-miR-494-5p, hsa-miR-495-3p, hsa-miR-496, hsa-miR-497-5p, hsa-miR-5000-3p, hsa-miR-5004-5p, hsa-miR-5006-3p, hsa-miR-5007-3p, hsa-miR-5011-5p, hsa-miR-504-3p, hsa-miR-505-5p, hsa-miR-506-5p, hsa-miR-508-5p,
hsa-miR-5088-5p, hsa-miR-5089-5p, hsa-miR-509-3-5p, hsa-miR-509-5p, hsa-miR-511-3p, hsa-miR-513a-5p, hsa-miR-515-5p, hsa-miR-516b-5p, hsa-miR-5187-3p, hsa-miR-518a-5p, hsa-miR-518c-5p, hsa-miR-5190, hsa-miR-5192, hsa-miR-5196-5p, hsa-miR-519a-3p, hsa-miR-519b-3p, hsa-miR-519c-3p, hsa-miR-519d-3p, hsa-miR-519d-5p, hsa-miR-519e-5p, hsa-miR-520a-3p, hsa-miR-520a-5p, hsa-miR-520b-3p, hsa-miR-520c-3p, hsa-miR-520d-3p,
hsa-miR-520d-5p, hsa-miR-520e-3p, hsa-miR-520f-3p, hsa-miR-524-5p, hsa-miR-525-5p, hsa-miR-526b-3p, hsa-miR-526b-5p, hsa-miR-527, hsa-miR-539-5p, hsa-miR-544a, hsa-miR-544b, hsa-miR-545-3p, hsa-miR-548a-5p, hsa-miR-548ab, hsa-miR-548ac, hsa-miR-548ad-5p, hsa-miR-548ae-3p, hsa-miR-548ae-5p, hsa-miR-548ag, hsa-miR-548ah-3p, hsa-miR-548ai, hsa-miR-548aj-3p, hsa-miR-548aj-5p, hsa-miR-548ak, hsa-miR-548am-3p,
hsa-miR-548am-5p, hsa-miR-548an, hsa-miR-548ao-5p, hsa-miR-548ap-5p, hsa-miR-548aq-3p, hsa-miR-548aq-5p, hsa-miR-548ar-5p, hsa-miR-548as-5p, hsa-miR-548at-5p, hsa-miR-548au-5p, hsa-miR-548av-5p, hsa-miR-548aw, hsa-miR-548ax, hsa-miR-548ay-5p, hsa-miR-548az-5p, hsa-miR-548b-3p, hsa-miR-548b-5p, hsa-miR-548ba, hsa-miR-548bb-3p, hsa-miR-548bb-5p, hsa-miR-548c-3p, hsa-miR-548c-5p, hsa-miR-548d-3p, hsa-miR-548d-5p, hsa-miR-548f-5p,
hsa-miR-548g-5p, hsa-miR-548h-3p, hsa-miR-548h-5p, hsa-miR-548i, hsa-miR-548j-3p, hsa-miR-548j-5p, hsa-miR-548k, hsa-miR-548l, hsa-miR-548m, hsa-miR-548o-5p, hsa-miR-548p, hsa-miR-548s, hsa-miR-548t-5p, hsa-miR-548w, hsa-miR-548x-3p, hsa-miR-548x-5p, hsa-miR-548y, hsa-miR-548z, hsa-miR-551b-5p, hsa-miR-552-3p, hsa-miR-5579-3p, hsa-miR-5580-3p, hsa-miR-5580-5p, hsa-miR-5582-3p, hsa-miR-5586-3p,
hsa-miR-5587-5p, hsa-miR-559, hsa-miR-5590-3p, hsa-miR-5590-5p, hsa-miR-561-5p, hsa-miR-567, hsa-miR-5680, hsa-miR-5681a, hsa-miR-5688, hsa-miR-5692b, hsa-miR-5692c, hsa-miR-5695, hsa-miR-570-5p, hsa-miR-5706, hsa-miR-573, hsa-miR-574-5p, hsa-miR-581, hsa-miR-583, hsa-miR-590-3p, hsa-miR-590-5p, hsa-miR-597-3p, hsa-miR-599, hsa-miR-603, hsa-miR-606, hsa-miR-6077,
hsa-miR-6088, hsa-miR-6124, hsa-miR-6127, hsa-miR-6128, hsa-miR-6129, hsa-miR-613, hsa-miR-6130, hsa-miR-6131, hsa-miR-6133, hsa-miR-6134, hsa-miR-615-3p, hsa-miR-615-5p, hsa-miR-619-5p, hsa-miR-623, hsa-miR-624-3p, hsa-miR-629-3p, hsa-miR-642a-5p, hsa-miR-642b-5p, hsa-miR-6499-3p, hsa-miR-6500-5p, hsa-miR-6506-5p, hsa-miR-6507-3p, hsa-miR-6509-5p, hsa-miR-6511a-3p, hsa-miR-6511b-3p,
hsa-miR-6511b-5p, hsa-miR-6512-3p, hsa-miR-6512-5p, hsa-miR-6513-5p, hsa-miR-6516-3p, hsa-miR-6516-5p, hsa-miR-653-3p, hsa-miR-656-3p, hsa-miR-658, hsa-miR-661, hsa-miR-663a, hsa-miR-664a-5p, hsa-miR-665, hsa-miR-6720-5p, hsa-miR-6728-5p, hsa-miR-6729-5p, hsa-miR-6731-5p, hsa-miR-6733-5p, hsa-miR-6734-3p, hsa-miR-6734-5p, hsa-miR-6739-5p, hsa-miR-6741-3p, hsa-miR-6748-5p, hsa-miR-6749-3p, hsa-miR-6754-5p,
hsa-miR-6755-5p, hsa-miR-6759-5p, hsa-miR-676-3p, hsa-miR-6760-3p, hsa-miR-6763-5p, hsa-miR-6764-5p, hsa-miR-6765-3p, hsa-miR-6768-3p, hsa-miR-6769b-3p, hsa-miR-6771-3p, hsa-miR-6776-3p, hsa-miR-6778-5p, hsa-miR-6779-3p, hsa-miR-6783-5p, hsa-miR-6784-3p, hsa-miR-6785-5p, hsa-miR-6787-5p, hsa-miR-6793-5p, hsa-miR-6794-5p, hsa-miR-6795-5p, hsa-miR-6796-3p, hsa-miR-6797-5p, hsa-miR-6799-3p, hsa-miR-6801-5p, hsa-miR-6804-5p,
hsa-miR-6807-3p, hsa-miR-6807-5p, hsa-miR-6808-3p, hsa-miR-6809-5p, hsa-miR-6811-5p, hsa-miR-6815-3p, hsa-miR-6816-5p, hsa-miR-6817-3p, hsa-miR-6817-5p, hsa-miR-6821-5p, hsa-miR-6825-5p, hsa-miR-6827-3p, hsa-miR-6830-5p, hsa-miR-6832-3p, hsa-miR-6834-3p, hsa-miR-6834-5p, hsa-miR-6835-5p, hsa-miR-6837-5p, hsa-miR-6838-5p, hsa-miR-6840-3p, hsa-miR-6843-3p, hsa-miR-6844, hsa-miR-6847-3p, hsa-miR-6847-5p, hsa-miR-6848-3p,
hsa-miR-6849-3p, hsa-miR-6852-3p, hsa-miR-6853-3p, hsa-miR-6858-3p, hsa-miR-6859-5p, hsa-miR-6862-3p, hsa-miR-6864-3p, hsa-miR-6866-3p, hsa-miR-6867-3p, hsa-miR-6867-5p, hsa-miR-6872-3p, hsa-miR-6873-3p, hsa-miR-6874-5p, hsa-miR-6875-5p, hsa-miR-6877-5p, hsa-miR-6880-5p, hsa-miR-6881-5p, hsa-miR-6882-3p, hsa-miR-6883-5p, hsa-miR-6884-3p, hsa-miR-6887-5p, hsa-miR-6890-3p, hsa-miR-6891-5p, hsa-miR-6892-3p, hsa-miR-6893-3p,
hsa-miR-6894-5p, hsa-miR-7-1-3p, hsa-miR-7-2-3p, hsa-miR-7-5p, hsa-miR-7110-3p, hsa-miR-7112-3p, hsa-miR-7112-5p, hsa-miR-7113-5p, hsa-miR-7151-3p, hsa-miR-7154-3p, hsa-miR-7155-3p, hsa-miR-7162-3p, hsa-miR-744-5p, hsa-miR-758-3p, hsa-miR-758-5p, hsa-miR-759, hsa-miR-764, hsa-miR-765, hsa-miR-766-3p, hsa-miR-766-5p, hsa-miR-769-3p, hsa-miR-769-5p, hsa-miR-7843-3p, hsa-miR-7845-5p, hsa-miR-7847-3p,
hsa-miR-7849-3p, hsa-miR-7853-5p, hsa-miR-7854-3p, hsa-miR-7973, hsa-miR-7976, hsa-miR-8054, hsa-miR-8055, hsa-miR-8064, hsa-miR-8066, hsa-miR-8082, hsa-miR-8083, hsa-miR-8085, hsa-miR-8485, hsa-miR-873-5p, hsa-miR-874-3p, hsa-miR-875-3p, hsa-miR-888-5p, hsa-miR-9-5p, hsa-miR-92a-3p, hsa-miR-92b-3p, hsa-miR-92b-5p, hsa-miR-93-3p, hsa-miR-93-5p, hsa-miR-938, hsa-miR-939-5p,
hsa-miR-942-5p, hsa-miR-95-5p, hsa-miR-98-5p, hsa-miR-99a-5p, hsa-miR-99b-5p

microRNA set: phagocytic vesicle (GO:0045335)
